Organism: Homo sapiens
Source: miEAA, miRTarBase mature

microRNAs (11):
hsa-miR-1323, hsa-miR-371b-5p, hsa-miR-373-5p, hsa-miR-4687-3p, hsa-miR-4742-3p, hsa-miR-4999-5p, hsa-miR-548o-3p, hsa-miR-616-5p, hsa-miR-7974, hsa-miR-888-5p, hsa-miR-889-5p

microRNA set: UNC80
